selenide, water dikinase activity
Escherichia coli K-12, Gene Ontology annotations

Catalysis of the reaction: ATP + H2O + hydrogen selenide = AMP + 3 H+ + phosphate + selenophosphorate.

Identifier: GO:0004756
Synonyms: selenophosphate synthase activity
Parent terms: is a kinase activity; is a phosphotransferase activity, paired acceptors
Aspect: molecular function
Evidence codes: EXP inferred from experiment; IBA biological aspect of ancestor; IDA direct assay; IEA electronic annotation

Genes annotated directly (1):
- selD (selenide, water dikinase): enables, IDA PMID:1606960; IDA PMID:22081394; EXP PMID:2405383; IEA; 1 more
